# Commd8

Organism: Mus musculus
Source: miEAA, miRTarBase mature

microRNAs (16):
- mmu-miR-1195
- mmu-miR-1199-5p
- mmu-miR-139-5p
- mmu-miR-290a-5p
- mmu-miR-292a-5p
- mmu-miR-298-5p
- mmu-miR-3082-5p
- mmu-miR-3089-5p
- mmu-miR-5135
- mmu-miR-665-3p
- mmu-miR-703
- mmu-miR-706
- mmu-miR-709
- mmu-miR-759
- mmu-miR-804
- mmu-miR-876-5p
